microRNA set: GDP-L-fucose metabolic process (GO:0046368)
Species: Homo sapiens
Database: miEAA, GO Annotations indirect mature

microRNAs (5):
hsa-miR-34a-5p, hsa-miR-26a-5p, hsa-miR-26b-5p, hsa-miR-455-3p, hsa-miR-122-5p
